Transcription factor: EMSY (EMSY transcriptional repressor, BRCA2 interacting)
Species: Homo sapiens
Database: TransmiR v3, literature

Repressed microRNAs (1):
- hsa-mir-31: feedback loop; PMID 24582497, 25927669
